Gene list: PMC4312014-pone.0117522.s009.xls-Down 1 2-Gene Symbol
Species: Homo sapiens
Database: Enrichr library Rummagene signatures
Study: PMC4312014
Set type: gene sets mined from supplementary tables of open-access papers
Resource: https://rummagene.com/

Labelled down (392):
OTUD6B, MRPL35, RAPH1, CENPM, EMG1, RTKN2, NEMP1, NCAPH, H2AC4, PPP6R1, NSD1, DIAPH3, PRIM1, MLH1, KIF15, GTSE1, RPGR, FBXO32, MIS18A, SUV39H1, RAD51, HSPA1A, H2AC8, SCN8A, TOR1AIP1,
CHAF1B, GINS1, UNG, H1-3, H4C4, ELAC2, PLXNA4, NUP153, BRCA2, ZNF704, TMEM268, PCLAF, BRIP1, E2F8, IQGAP3, H4C13, DSN1, ASNS, CDT1, RBBP4, H3C2, RAP2A, CHSY1, RHPN2P1, INHBA,
KRT80, DDX10, KCTD14, PAK1IP1, MAGED1, PAK1, AMPH, H2AC21, OSGIN2, MYRIP, DCLRE1B, ELOVL4, ISG20L2, H4C15, UBE2C, H2BC13, MCM5, MSH6, SFXN2, SMARCE1, ZWINT, MCM3, TEX2, FRMD5, BARD1,
CERS6, DTL, FNTB, ALKBH3, ZBTB2, COBLL1, CHURC1-FNTB, STOX1, ACKR3, TTC4, TCF19, TLCD3A, CDC6, KCNT2, HAUS6, FEN1, SGMS2, ARRB2, NUP35, TCEAL1, NEXN, TIAM2, EMP2, FANCA, STIL,
GUCY1B1, FANCD2, GDF6, ENPP4, BRCA1, QTRT2, MIX23, EME1, CHEK1, H3C14, TACC3, ALG11, DSE, SRCAP, H3C15, CENPW, SORT1, H4C12, FAM174B, MAGI3, GPATCH1, KLHL42, PEX2, CDCA7, FAXC,
ATAD2, ZNF286A, TAF5L, EEIG2, DHRS9, H4C6, DHFR2, KIF22, NUF2, FANCC, BCAS2, RBL1, HELLS, DNAJC14, DOLPP1, SLFN11, TOPBP1, PPRC1, MGARP, RBM14, RIMS2, SMCO4, NDC80, YAP1, CCDC125,
H2BC5, FANCB, CCNB1, MLLT3, HASPIN, RFC5, NCAPD3, WDR82, RSPO3, H4C14, KIFC1, CDCA8, RFC1, MCM2, CIP2A, CENPL, CDC25C, RANBP1, SHISA3, COMMD8, CEP128, DFFA, PRIM2, SHC3, CHAF1A,
TMEM237, TMEM106C, DDX12P, DAZAP2, CPAP, FST, CDC25A, CBL, SGO1, UTP20, EXO1, HSPH1, VAPA, COA6, NRG1, TAF3, NSD2, RAD23A, H4C8, CCNF, TBC1D4, LRRC17, SNX30, WDR76, H3C13,
BDNF, PTX3, KIF14, IGFBP3, DDX11L8, CLIP3, CORO1A, MKI67, DSCC1, SLC7A2, KLHL13, H1-1, H4C1, FANCI, ZNF286B, MYO19, E2F4, CDC45, H4C11, CYP2U1, ERCC6L, OCLN, LMNB1, CDC26, CCDC88A,
TCOF1, LMO4, ZMAT2, CDCA5, KIF24, BNC1, EIF2AK1, H4C16, WASF3, SLFN13, PKMYT1, ARHGAP20, KDSR, LNX2, H4C9, SULF1, FANCG, FSD1, BCL7B, TFAM, ORC6, ZNF362, ARHGAP18, STEAP2, NCAPG,
TMPO, ORC1, KANSL3, NRK, RABEP1, CHML, EVI2B, WBP11, CKS1B, EZH2, ARMCX2, DNMT1, OBI1, USP13, ALKBH8, FGD4, RPRD1B, SMAD9, KPNB1, RFWD3, TICRR, RHPN2, HAUS4, IL6, DCP1A,
ID2, CPA3, SPINDOC, BLM, AURKA, CDK2, CENPI, POLE, MCM7, CLSPN, ZBTB21, BIRC5, ZYG11A, P3H2, H1-5, DDX11, P2RX7, CENPV, ASPM, POLA2, H2AC12, PPP1R3B, GMNN, AFF4, ATAD5,
SH3BGRL2, PSMC3IP, BNC2, ARL13B, TK1, ENO2, MCM4, RPL7L1, TGFB2, MRPL18, FBXO16, ARHGAP11A, TOX, TCF3, POLE2, GINS3, CLDN10, S1PR3, FANCE, MCM10, MMS22L, GSTCD, PIP5K1A, KLHL5, MRTFB,
H4C5, POLA1, H4C3, AKAP5, RBM14-RBM4, TOE1, MINPP1, USP11, TCAF1, UHRF1, PAGR1, ZGRF1, TSHZ3, RRS1, MSH5, XRCC2, POLR1G, PKP2, CAMK2N1, CDCA2, TSR2, RMI1, PMEPA1, BMP2, ZHX1,
PCNA, METTL4, PIM1, UBE2T, CKAP2, BDP1, CENPO, H1-2, H4C2, CENPA, MYBL1, CDCA3, TROAP, MRTO4, POLQ, ENOPH1, APIP, PYGO1, PRC1, SGO2, UBE2S, HJURP, POP7, NASP, SEPHS1,
TYMS, SPAG5, PLK4, SAMD15, HACL2, BRI3BP, FIBP, RAD54L, OSBPL11, CDCA7L, TMED8, CANT1, SECISBP2, DHFR, WDFY1, CENPU, MSH3
